# regulation of chondrocyte differentiation (GO:0032330)

Organism: Danio rerio
Source: FishEnrichr library GO Biological Process GeneRIF
Set type: genes linked to the term through PubMed papers that mention both

Genes (30):
fat3a, hdac1, gli1, hcfc1a, shha, gpc4, fgf8a, wnt9a, pth1a, 192346, wls, znf385c, has2, pax9, ewsr1a, ihha, pax1b, ctsk, mmachc, hcfc1b, gcm2, fgfr1a, dchs2, ptk2ab, fgf3,
hmgcs1, fgfr2, sox9a, kif5ba, wnt5b
